Organism: Aspergillus nidulans FGSC A4
Source: Gene Ontology annotations
Aspect: biological process
Evidence codes: IEA electronic annotation

Genes annotated directly (1):
- ANIA_07030 (phosphatidylinositol-3-phosphate-binding protein BEM1): involved in, IEA

Further genes annotated to more specific terms (45):
rpt1, capA, ANIA_09467, ANIA_04861, rai1, ANIA_07742, ANIA_05815, ANIA_05495, ANIA_03450, rpt4, ANIA_04236, ANIA_06341, ANIA_10478, nimT, ANIA_08002, ANIA_00808, sly1, ANIA_05778, nap1, ANIA_06044, hulA, ANIA_08013, bimG, ANIA_04015, ANIA_10088,
kin28, ANIA_05806, ANIA_10394, pob3, ANIA_07587, ANIA_06988, ANIA_07077, nimA, rho3, ded1, cdcA, ANIA_04735, ANIA_01545, pfy1, ANIA_06288, rpt3, ANIA_08751, ANIA_07206, ANIA_06531, ANIA_03190

GO term: positive regulation of cellular component organization
Any process that activates or increases the frequency, rate or extent of a process involved in the formation, arrangement of constituent parts, or disassembly of cell structures, including the plasma membrane and any external encapsulating structures such as the cell wall and cell envelope.
Identifier: GO:0051130
Synonyms: positive regulation of cell organisation; up regulation of cell organization; up-regulation of cell organization; upregulation of cell organization
Parent terms: is a positive regulation of cellular process; is a regulation of cellular component organization
Regulates: positively regulates cellular component organization
Child terms with annotated genes: positive regulation of organelle organization (29); positive regulation of protein-containing complex assembly (15); positive regulation of cell projection organization (1); positive regulation of protein-containing complex disassembly (3); positive regulation of endocytosis (2); positive regulation of cell septum assembly (2); positive regulation of supramolecular fiber organization (8)
